Regulation of Mitochondrial Gene Expression (GO:0062125)
Homo sapiens, Enrichr library GO Biological Process 2026

Set type: genes annotated to a Gene Ontology biological process
Resource: http://www.geneontology.org/

Genes (12):
ALKBH1, KANSL1, KANSL3, KAT8, LRPPRC, METTL4, MTERF3, MTG1, MTG2, MTRES1, NSUN3, SHMT2
